Gene list: Leukemia, Adult T Cell_Blood monocyte_GSE10789
Species: Homo sapiens
Database: Harmonizome dataset GEO Signatures of Differentially Expressed Genes for Diseases
Study: GSE10789
Link: http://www.ncbi.nlm.nih.gov/geo/query/acc.cgi?acc=GSE10789
Set type: disease perturbation
Association: gene-disease associations by differential expression of gene following disease perturbation
Measurement: gene expression by microarray

Increased expression (300):
ZNF43, C12orf57, PLXNB1, TMEM11, CUEDC2, EDEM1, CLK2, POLD2, SLC75A1, CBY1, NID1, SOX2, ADCY3, PPP4R3C, SLC52A2, ASMTL, A4GNT, RWDD2B, TRPM2, HECTD3, RBM14, PIH1D1, GLT8D2, CD2BP2, SEM1,
ZNF575, MAP2K7, THSD4, DYNLRB1, AP3D1, PDPR, ACBD3, FOXP4, NPTX1, MAST4, ZNF354B, OR4A4P, B3GNT4, GATAD2B, CHID1, WARS2, POLR1H, ECH1, PKMYT1, AMH, GDNF, NXNL2, LINC02691, C16orf96, AVPR2,
LDAH, CCL25, TIMP2, SGTA, PEX6, SYT8, SLX4, S100G, PACSIN1, HMGA1, AHSG, CTNND1, RTKN, DCAF12, ETFA, GFRA1, NOSIP, LSM2, TMEM219, COA1, ABLIM1, NCALD, MRPS2, CCNO, SYNGR1,
OR5J2, C8G, LRRC15, TAFAZZIN, LIME1, BARHL1, RALBP1, KIF25, RPLP2, SNRPE, ESYT3, CPQ, RBM15B, ENOPH1, APBB1, ZCCHC14, DCSTAMP, GSE1, DHRS1, BOC, FOLR2, EIF5B, TIMM8B, EIF6, NDUFA3,
SECTM1, PSMA5, SETD1A, FURIN, A2ML1, SLC30A9, HDAC4, MIF, WASHC1, PPA1, LOC692247, APCDD1L, PAQR4, PSMC3, EIF3B, VCX2, NIBAN2, MEGF11, GTPBP4, MCM3, NPDC1, CA5A, EID1, ARFRP1, SLC4A1,
CD5, FAM171A1, JMJD7, AP1S3, COIL, NENF, KCNQ1, MED15, HES2, STK11IP, OR2AP1, XCL2, COPG1, PRRC2B, VWA7, SPRYD3, ADCY5, DSCC1, ATOH8, ZNF665, DPM3, RND2, SNRPD2, CUL1, PLCG1,
TUBA3C, COX6C, ARL4A, FOXP3, HPS5, FZR1, LINC02870, ISG20, JUP, IRF2BPL, PTGER1, SBNO1, MAN1B1, TAL1, SNX14, CDK20, LMF2, PUF60, CTXN1, MYO18B, RHEBL1, MATN4, FERD3L, C6orf62, RAB22A,
FBXO15, UAP1L1, GSG1L, ZDHHC1, REPIN1, LSM7, MCFD2, SIL1, MZT2A, POLL, NFKBIB, ZMYND10, GTPBP6, ARHGDIG, SPMIP8, PSORS1C1, NLRC3, CHPF, OR3A1, TP53I13, MATK, SPATA24, PAQR5, QNG1, LINC01600,
MTMR4, PIGB, CACNA1C, ARMC6, NOP2, PSMD14, ZNF568, GFI1B, EHD1, ZNF747, GPT2, ABHD12B, IGF1R, PIK3R2, MCM3AP, SCRN2, ANKRD16, ATP6V1E1, TMED9, OR52E5, FLJ35816, MAMDC4, SREBF2, BZW2, SLC26A6,
FGF9, SELENOW, CDC42EP2, GNPDA1, CBL, SCAI, CCT8L2, LTBP4, NSG1, KRT86, XAGE3, ITGB7, TEAD4, FAM86B1, ODAD1, MTARC1, SEMA4C, MYO5C, ROS1, HEXD, LOC100130285, BTBD2, KRT8, KIAA0232, BBLN,
CALCA, RBL2, UBXN6, QTRT1, INTS5, ATP5MF, RNF187, SSBP4, DUS1L, DPH3P1, SRSF8, ETF1, CCR10, CD59, DUSP3, C2, COL21A1, SRC, LAMA5, TLCD3B, SPARC, HCRTR1, COX18, IL2RG, CARS1,
C1orf159, SHANK1, PSMA3, FUBP3, DLX4, SRRT, CRCT1, ROMO1, FZD8, MAP4K5, PRB4, MPV17, BUB3, PGK1, PPP1R14B, RAB37, MLLT6, IGSF10, PIGF, CCDC88B, PGGHG, NDRG2, HNRNPK, LRRC47, LOC440683

Decreased expression (300):
AGFG2, FEZF2, GALT, OR10H5, VCF1, SLBP, HSPA1B, PBX2, CEP43, DDRGK1, RAPGEF3, OR6C2, CRYBA2, APAF1, HOXA4, LAMB3, DNAJB1, H2BC17, HOOK3, ADIG, VTA1, OR6K4P, GDF7, GPR137, RCL1,
PKLR, SLC25A42, CEBPE, CNPPD1, KRT3, DDX60L, ARFGEF1, TMEM134, SFTPA1, AMOT, TMEM50A, ZNF875, CIITA, TAP2, BOLL, FKBP4, TCERG1L, CRIPTO, MYO15B, NPB, HSP90AB1, USP33, OBP2B, SLC23A1, ATP5ME,
NFKB1, TFRC, TP53INP1, SLC2A3, MAD1L1, SERPINB6, KATNB1, CLEC1A, ACSBG2, TBPL1, CRTC2, ST3GAL2, CARHSP1, TNNI3, GAD2, GTF2A1, EPG5, FAT2, NFE2, NGLY1, OR6J1, LRRC57, FAM234B, NKX2-8, FSIP1,
RHBG, SLC25A38, FRAT2, DPEP2, SLC71A3P, CLK1, HOXC6, GOLGA2P5, HSP90AA2P, PMVK, POMT1, JAGN1, ZNF174, HES4, LRTOMT, ZNF501, FLJ38717, PTGES3L-AARSD1, CHST1, HSPB9, RNF40, PRRG2, TTR, TRMT9B, MINDY2,
GOLIM4, HVCN1, TPCN1, IL18BP, ZNF230, CCDC40, PPP1R27, ADGRE3, HSPE1, SLC24A4, CD1C, SLC17A1, EPOR, SNX4, KDELR2, MYH4, SH2D3C, THAP10, MAP3K4, SCGB3A1, BUD23, KDM6A, OR8G2P, NXF1, PAK3,
SPRR2F, SHH, MLKL, C8orf76, SLC67A2, FRY, DCTN1, DEFB103B, GABBR1, HSPD1, TCEA3, C19orf47, PIGO, ATP13A1, PTH2R, HSP90AA1, ITPK1, MAPK4, HBP1, SGCB, ADA, DDX49, GAST, BCL2L12, PPP2R5D,
NDUFAF2, CNTN6, SCN1B, PHYHD1, RBBP9, RASSF1, MYH3, SLC2A14, IDI2, B4GALT1, DOCK2, MARCHF8, GNGT1, HYDIN, MSS51, SNX29P2, HES1, BANK1, DEDD2, IL21R, MCC, GATA1, AP3B2, HRH3, PPP6R1,
CAMK2N2, BBC3, RNF2, FOXD3, HAGHL, LOC100130433, PCYT2, RBPMS2, ADCY9, PLEKHA8P1, DGCR2, SNRPA1, MAGEA5P, ZNF333, ACADS, TOR1AIP2, SIRT2, TGFBR2, LOC100291105, C7orf33, ERLEC1, GP1BA, IL27RA, ATOX1, SGSM3,
PTPRS, REV1, QTGAL, CFAP77, CCL3L1, PNISR, LIX1L, HSPA6, NEB, TUBA4B, SUMF2, CHMP5, ERICH1, IFI27, SLC2A10, TMC7, SIGLEC8, EIF2B4, ZRANB2, TARS2, LOC100130950, PIP4K2B, TEKT4, C1orf167, MYEOV,
CABP4, ATP2B4, DCAF8, PLA2G15, ATG2B, D2HGDH, ZNF219, PNKD, ASPRV1, ZNF584, SCN8A, H2AC20, ZNF704, PIAS1, BORCS6, B3GNT6, NTHL1, ZNF33A, RNF217, CKS2, LLGL1, GBF1, NR1D1, ATG9A, RIPOR1,
ZFHX2, VDAC3, METTL18, SLC22A20P, PCOLCE, PTPDC1, CD83, CNTN5, PWP2, CAPS, ARID3C, EMC10, TNR, SLC67A1-AS, TH, GZF1, RFC3, RBM45, PTPRN2, HS1BP3, C20orf203, YPEL4, THRA, CEND1, ARMC9,
ABI3, SP140, CLMB, TRIM54, B3GNT5, TGFB1I1, XYLT2, LSM11, CIMAP1D, DDR2, USP39, ADAMTS16, TOB2, MSL3B, MAGIX, TCF3, PLEKHJ1, ZNF33B, THAP11, TPRXL, OR6N1, AMBRA1, ATE1, CELF2-AS1, MZF1
